Organism: Canis lupus familiaris
Source: Gene Ontology annotations
Aspect: cellular component
Evidence codes: IEA electronic annotation; ISS sequence or structural similarity

Genes annotated directly (4):
- APOE (apolipoprotein E): located in, ISS; IEA
- CD63 (CD63 molecule): located in, IEA
- PMEL (premelanosome protein): located in, IEA
- LRRK2 (leucine rich repeat kinase 2): located in, IEA

Further genes annotated to more specific terms (1):
- EGFR (epidermal growth factor receptor)

GO term: multivesicular body, internal vesicle
A membrane-bounded vesicle wholly contained within a multivesicular body.
Identifier: GO:0097487
Parent terms: is a endosomal intralumenal vesicle; part of multivesicular body
Child terms with annotated genes: multivesicular body, internal vesicle lumen (1)
